Organism: Xenopus tropicalis
Source: Gene Ontology annotations
Aspect: molecular function
Evidence codes: IEA electronic annotation

Genes annotated directly (2):
- arsa (arylsulfatase A, gene 1): enables, IEA
- arsa.2 (arylsulfatase A, gene 2): enables, IEA

GO term: cerebroside-sulfatase activity
Catalysis of the reaction: a cerebroside 3-sulfate + H2O = a cerebroside + sulfate.
Identifier: GO:0004098
Synonyms: cerebroside-sulphatase activity
Parent terms: is a sulfuric ester hydrolase activity
